Organism: Nakaseomyces glabratus CBS 138
Source: Gene Ontology annotations
Aspect: biological process
Evidence codes: IEA electronic annotation

Genes annotated directly (2):
- CAGL0J01067g: acts upstream of or within, IEA
- RAM2 (bifunctional protein farnesyltransferase/protein geranylgeranyltransferase): acts upstream of or within, IEA

GO term: protein prenylation
The covalent attachment of a prenyl group to a protein; geranyl, farnesyl, or geranylgeranyl groups may be added.
Identifier: GO:0018342
Synonyms: protein amino acid prenylation
Parent terms: is a protein modification process; is a prenylation
